Organism: Homo sapiens
Source: DSigDB
Evidence: ChEMBL activity

Targets (1):
- EHMT2 (euchromatic histone lysine methyltransferase 2): Potency 35481.3 nM

Compound: Naloxone benzoylhydrazone
